Organism: Drosophila melanogaster
Source: FlyBase phenotype annotations (phenotypic class, or the anatomical structure affected)

Genes whose perturbation gives this phenotype (2):
- Nopp140 (Nopp140): Nopp140<Δ> (second instar larval stage) PMID:25384888
- Rst(1)str (Resistant to streptomycin): Rst(1)str<r>

Phenotype: ribosome
